Disease: Alagille syndrome
Species: Homo sapiens
Database: Alliance of Genome Resources disease annotations
Description: A liver disease that is characterized by an accumulation of bile in the liver resulting from a reducted number of liver small bile ducts.
Identifier: DOID:9245
Synonyms: AHD; Alagille's syndrome; Alagille-Watson syndrome; ALGS; arteriohepatic dysplasia; Arteriohepatic Dysplasia (AHD)
Parent terms: is a congenital heart disease; is a intrahepatic cholestasis; is a syndrome; is a Multiple Abnormalities
Evidence codes: IAGP association of genotype and phenotype; IEA electronic annotation

Associated genes (2):
- JAG1 (jagged canonical Notch ligand 1): implicated via orthology, IEA based on Jag1 (Mmu) | implicated, IAGP PMID:21714972; IAGP
- NOTCH2 (notch receptor 2): implicated, IAGP PMID:16773578; IAGP
